Organism: Mus musculus
Source: Gene Ontology annotations
Aspect: molecular function
Evidence codes: IBA biological aspect of ancestor; IEA electronic annotation

Genes annotated directly (1):
- Hddc3 (HD domain containing 3): enables, IEA; IBA

GO term: guanosine-3',5'-bis(diphosphate) 3'-diphosphatase activity
Catalysis of the reaction: guanosine 3',5'-bis(diphosphate) + H2O = diphosphate + GDP + H+.
Identifier: GO:0008893
Synonyms: guanosine-3',5'-bis(diphosphate) 3'-diphosphohydrolase activity; guanosine-3',5'-bis(diphosphate) 3'-pyrophosphohydrolase activity
Parent terms: is a diphosphoric monoester hydrolase activity
